mTOR signaling pathway
Homo sapiens, Rat Genome Database Pathway Ontology annotations

The mTOR signaling pathway regulates cellular processes such as translation, ribosome biogenesis, cell growth and autophagy and is regulated by or responds to growth factors, energy metabolites and/or levels of nutrients.

Identifier: PW:0000180
Parent terms: is a pathway pertinent to DNA replication and repair, cell cycle, maintenance of genomic integrity, RNA and protein biosynthesis; part of energy homeostasis pathway
Evidence codes: EXP inferred from experiment; IDA direct assay; IEA electronic annotation; IMP mutant phenotype; ISO sequence orthology; TAS traceable author statement

Genes annotated directly (43):
- MAPKAP1 (MAPK associated protein 1): EXP from PID; TAS PMID:19339977; TAS PMID:22500797
- SESN2 (sestrin 2): TAS PMID:27076075
- DEPTOR (DEP domain containing MTOR interacting protein): EXP from PID; TAS PMID:22500797
- PRR5L (proline rich 5 like): TAS PMID:22500797
- RRAGB (Ras related GTP binding B): EXP from PID; TAS PMID:19339977; TAS PMID:24698685
- FNIP1 (folliculin interacting protein 1): TAS PMID:27076075
- CASTOR2 (cytosolic arginine sensor for mTORC1 subunit 2): TAS PMID:27015302
- RRAGC (Ras related GTP binding C): EXP from PID; TAS PMID:19339977; TAS PMID:24698685
- FKBP1A (FKBP prolyl isomerase 1A): TAS PMID:22500797
- RPS6KB1 (ribosomal protein S6 kinase B1): EXP from PID; TAS PMID:16885148; TAS PMID:19339977; 1 more
- WDR24 (WD repeat domain 24): TAS PMID:24698685
- LAMTOR3 (late endosomal/lysosomal adaptor, MAPK and MTOR activator 3): TAS PMID:24698685
- RICTOR (RPTOR independent companion of MTOR complex 2): EXP from PID; TAS PMID:16885148; TAS PMID:19339977; 3 more
- EIF4EBP1 (eukaryotic translation initiation factor 4E binding protein 1): EXP from PID; TAS PMID:16885148; TAS PMID:19339977; 1 more
- RPS6KB2 (ribosomal protein S6 kinase B2): TAS PMID:16885148; TAS PMID:19339977; IEA from KEGG
- TSC2 (TSC complex subunit 2): EXP from PID; TAS PMID:16885148; TAS PMID:19339977; 3 more
- LAMTOR5 (late endosomal/lysosomal adaptor, MAPK and MTOR activator 5): TAS PMID:24698685
- TELO2 (telomere maintenance 2): TAS PMID:22500797
- MLST8 (MTOR associated protein MLST8): EXP from PID; IDA PMID:12718876; TAS PMID:19339977; 2 more
- MTOR (mechanistic target of rapamycin kinase): EXP from PID; TAS PMID:16885148; TAS PMID:19339977; 4 more
- CASTOR1 (cytosolic arginine sensor for mTORC1 subunit 1): TAS PMID:27015302
- WDR59 (WD repeat domain 59): TAS PMID:24698685
- LAMTOR2 (late endosomal/lysosomal adaptor, MAPK and MTOR activator 2): TAS PMID:24698685
- RPTOR (regulatory associated protein of MTOR complex 1): EXP from PID; TAS PMID:16885148; TAS PMID:19339977; 3 more
- MIOS (meiosis regulator for oocyte development): TAS PMID:24698685
- DEPDC5 (DEP domain containing 5, GATOR1 subcomplex subunit): TAS PMID:24698685
- LPIN1 (lipin 1): ISO PMID:11792863
- NPRL2 (NPR2 like, GATOR1 complex subunit): TAS PMID:24698685
- LAMTOR1 (late endosomal/lysosomal adaptor, MAPK and MTOR activator 1): TAS PMID:24698685
- LAMTOR4 (late endosomal/lysosomal adaptor, MAPK and MTOR activator 4): TAS PMID:24698685
- NPRL3 (NPR3 like, GATOR1 complex subunit): TAS PMID:24698685
- TTI1 (TELO2 interacting protein 1): TAS PMID:22500797
- FNIP2 (folliculin interacting protein 2): TAS PMID:27076075
- AKT1S1 (AKT1 substrate 1): EXP from PID; TAS PMID:19339977; TAS PMID:22500797
- RHEB (Ras homolog, mTORC1 binding): EXP from PID; TAS PMID:16885148; TAS PMID:19339977; 3 more
- SLC7A5 (solute carrier family 7 member 5): ISO PMID:25049270
- TSC1 (TSC complex subunit 1): EXP from PID; TAS PMID:16885148; TAS PMID:19339977; 2 more
- RRAGD (Ras related GTP binding D): EXP from PID; TAS PMID:19339977; TAS PMID:24698685
- TBC1D7 (TBC1 domain family member 7): TAS PMID:26159692
- CXCL8 (C-X-C motif chemokine ligand 8): IMP PMID:26078356
- FLCN (folliculin): TAS PMID:27076075
- RRAGA (Ras related GTP binding A): EXP from PID; TAS PMID:19339977; TAS PMID:24698685
- PRR5 (proline rich 5): EXP from PID; TAS PMID:22500797

Genes annotated directly: EXP from PID (40):
RRN3, IRS1, CCNE1, EIF4A1, YWHAE, YWHAG, RAF1, RHOA, MAP2K1, YWHAH, NRAS, EEF2K, HRAS, POLDIP3, IKBKB, BNIP3, SREBF1, PXN, PPARGC1A, PLD1, SSPOP, YWHAB, ATG13, YWHAQ, YWHAZ,
RAC1, SGK1, CYCS, PDCD4, YY1, PLD2, FBXW11, SFN, CLIP1, RB1CC1, PRKCA, PML, EEF2, MAP2K2, CDK2

Genes annotated directly: EXP from PID; IEA from KEGG (11):
MAPK3 RPS6KA1 PDPK1 AKT1 MAPK1 ULK2 BRAF ULK1 DDIT4 EIF4E EIF4B

Genes annotated directly: IEA from KEGG (31):
- AKT2 (AKT serine/threonine kinase 2)
- AKT3 (AKT serine/threonine kinase 3)
- CAB39 (calcium binding protein 39)
- CAB39L (calcium binding protein 39 like)
- EIF4E1B (eukaryotic translation initiation factor 4E family member 1B)
- EIF4E2 (eukaryotic translation initiation factor 4E family member 2)
- HIF1A (hypoxia inducible factor 1 subunit alpha)
- IGF1 (insulin like growth factor 1)
- INS (insulin)
- PGF (placental growth factor)
- PIK3CA (phosphatidylinositol-4,5-bisphosphate 3-kinase catalytic subunit alpha)
- PIK3CB (phosphatidylinositol-4,5-bisphosphate 3-kinase catalytic subunit beta)
- PIK3CD (phosphatidylinositol-4,5-bisphosphate 3-kinase catalytic subunit delta)
- PIK3CG (phosphatidylinositol-4,5-bisphosphate 3-kinase catalytic subunit gamma)
- PIK3R1 (phosphoinositide-3-kinase regulatory subunit 1)
- PIK3R2 (phosphoinositide-3-kinase regulatory subunit 2)
- PIK3R3 (phosphoinositide-3-kinase regulatory subunit 3)
- PIK3R5 (phosphoinositide-3-kinase regulatory subunit 5)
- PRKAA1 (protein kinase AMP-activated catalytic subunit alpha 1)
- PRKAA2 (protein kinase AMP-activated catalytic subunit alpha 2)
- RPS6 (ribosomal protein S6)
- RPS6KA2 (ribosomal protein S6 kinase A2)
- RPS6KA3 (ribosomal protein S6 kinase A3)
- RPS6KA6 (ribosomal protein S6 kinase A6)
- STK11 (serine/threonine kinase 11)
- STRADA (STE20 related adaptor alpha)
- ULK3 (unc-51 like kinase 3)
- VEGFA (vascular endothelial growth factor A)
- VEGFB (vascular endothelial growth factor B)
- VEGFC (vascular endothelial growth factor C)
- VEGFD (vascular endothelial growth factor D)
